# palmitoyl-(protein) hydrolase activity (GO:0008474)

Organism: Rattus norvegicus
Source: miEAA, GO Annotations indirect mature

microRNAs (1):
- rno-miR-138-5p
